# Azotemia

Organism: Homo sapiens
Source: Harmonizome dataset CTD Gene-Disease Associations
Set type: disease
Association: gene-disease associations by manual literature curation
Measurement: association by literature curation

An increased concentration of nitrogen compounds in the blood. (Human Phenotype Ontology, HP_0002157)

Genes (728):
REN, GH1, TNF, VEGFA, SLC22A7, BCL2, IL6, ALB, CCL2, HMOX1, IL1B, SOD2, CASP3, DDIT3, CAT, TGFB1, BAX, IFNG, EDN1, SLC22A6, PTGS2, ABCB1, SERPINE1, FOS, MPO,
NOS2, BCL2L1, HSPA8, SLC22A8, AKT1, NOS3, ICAM1, NPPA, TP53, STAT3, NFKB1, CASP8, AGT, IL10, VCAM1, F3, CYP3A4, JUN, FASLG, EGR1, RELA, SPP1, TIMP1, CXCL10, THBS1,
HSPD1, PPARA, GSTP1, ABCC2, EIF4EBP1, ABCC3, FAS, IL1A, HERPUD1, ABCG2, IGF1, ATP2A2, AQP2, CDKN1A, GADD45A, EPO, IL4, ABCB11, SLC12A3, PCNA, GDF15, CYP2C9, GPX1, PPARG, CLU,
NFATC3, SLC22A2, FLT1, ALDH1A1, CTSL, CD44, CASP9, MDM2, BIRC5, KLF6, BUB3, CASP1, CDKN1B, CD2AP, TGFBR2, PTGS1, EPOR, PARP1, GCLM, SAT1, NPHS2, NPPB, MAPK14, GSTT1, NGF,
RRM2, UGT1A1, GCLC, GPX3, EDNRB, GAMT, TEK, MAPK1, VIM, CTNNB1, ECHS1, NRP1, CXCL8, HSPA1A, OAT, CTSD, ABCB4, FDFT1, AIFM1, NFE2L2, NR3C1, MMP2, IGFBP5, PRNP, S100A9,
ABCC4, ABCC6, NOS1, MAPK8, CALR, EPHX1, CASP6, SERINC3, CYCS, NQO1, ATF3, FN1, NBN, HAVCR1, COL4A1, DCXR, HIF1A, CCNG1, CCN2, DPP4, MYC, ACO2, APOE, STAT1, SLC22A5,
UNG, GSK3B, NR1I2, LEP, SMAD2, PDE4B, CCND1, XIAP, TRIB3, IGFBP1, BTG2, ATF4, NFAT5, GPT, C3, SLC22A1, TNFSF10, HSPE1, MAPK3, CBR1, TIMP2, MMP3, TAGLN, HSPA5, BID,
ALDH2, EGF, SLC2A2, DHFR, RB1, TPMT, NR1I3, SPARC, TYMS, NFKBIA, PRC1, CDK2, DTYMK, SLC22A9, BIRC3, BNIP3, TNFRSF1A, GPX2, RUNX3, FADS1, PTK2, IL2, APEX1, FANCI, ABCC1,
MKI67, MEP1B, APOB, ETFB, ACSL6, MAP2K2, DKK1, PPP1R1B, PLAT, H2AX, IL18, CFLAR, CAD, G6PD, BAD, ANGPTL4, SESN2, TXNIP, TLR4, SRGN, ANXA1, CCNB2, CSF1, MCM4, CXCL2,
COL3A1, PPP1R15A, SLCO2A1, BDH1, HSD17B4, PHYH, CPSF6, NPHS1, EGFR, CFI, DUSP1, GLO1, UGT1A3, ATP1A1, ENO1, XBP1, EIF1AX, BTG3, LCN2, UGT1A10, KLF4, HSPB1, SRM, GSR, ID2,
CPT1A, UGT1A6, CDC6, POR, WIPI1, CITED2, BDKRB1, ANGPT1, CYP1A2, HPGD, DPYD, LMNA, GEM, ACADL, AURKA, THNSL2, CXCL12, MBP, DNAJB1, GSTM1, PAIP1, MFN2, RFC3, S1PR1, TXNRD1,
SMAD4, AK4, PLAU, ACACB, S100A11, BCKDHA, IL12B, ATF5, CYP2C8, ADIPOR2, EGR2, SLC3A2, PRDX2, SOD1, ECI1, ANPEP, KDR, MYH6, DUT, ACAT1, SLC22A11, ABCA1, VCL, CES2, RPS6,
AKAP12, SARS1, HSPA9, TAP1, PPP3CA, FAAH, CDK1, HLA-F, KLF2, CCL5, TYMP, TNFAIP3, KPNA2, SLC12A1, SELL, S100A8, STMN1, CYP2E1, SESN1, TANK, PHIP, APAF1, TOPBP1, SPTLC2, CYLD,
KNG1, GAPDH, STIP1, WEE1, CXCL1, ANXA5, BSCL2, SMAD7, SCD, NME1, S100A10, CYFIP2, ATP5F1D, DMAC2L, KEAP1, BIRC2, BDKRB2, ACSL1, ASNS, TXN, FYN, MMUT, XDH, BBOX1, CAPN2,
VWA5A, IRS1, CCN1, FAM171A1, PYROXD2, CASP7, PLCXD1, CBS, FNBP1, FANCG, HSDL2, MCL1, UGT1A9, CEBPB, SFXN1, IL1RN, NASP, ABHD4, ACSS2, TGFBR1, INHBE, CLDN1, TGFB2, HSPA1B, BAK1,
GRN, GJB1, ODC1, OGA, DBF4, NNT, MAP3K7, CMBL, MARCKS, CUBN, SOCS3, IL15RA, MSH2, SGK1, COL4A2, GINS1, SHMT2, PCK1, FASN, CDH1, CYP1B1, DNAJA1, MYH7, PC, GLDC,
RBPMS, RRAS2, LAMB1, KLK1, EMP3, ARL6IP5, TPI1, RAMP2, ABCG5, PALLD, LHB, CTSB, ATG3, WTAP, ANXA3, MGMT, BLM, TP53INP1, ACTB, GOT2, GFRA1, USP36, NT5C2, CAV1, S100A4,
CD14, MAPK9, TMSB4X, ACOX2, DDIT4, BTG1, ANGPT2, IER5, IFIT2, UCP2, LYPLAL1, SLC6A18, PRL, CYP2B6, PLIN2, FOXO1, APP, CYP1A1, AKR1C3, TNFRSF1B, CTSH, BACH1, SQSTM1, HMGCR, GCSH,
FDXR, COPG1, LGALS3BP, UGT1A8, NOX4, CYP2D6, AKR1C1, TNFRSF10B, CP, KIFAP3, BIRC6, DEPP1, NINJ1, CSF2, CALB1, MAGED1, SH3BGRL3, CYP27B1, IDI1, MCAM, MUCL1, PRLR, HMGB1, SLC2A3, HMGA2,
ABCD3, SLC16A1, AGPAT4, FKBP5, MAPKAPK2, C1QA, CTH, IGFBP3, ZMAT3, DUSP10, MVP, BMP4, TMEM43, FOXO3, AXL, SYNCRIP, KRT17, AVP, TFPI, NPRL2, ALAS2, LSG1, PDK4, INKA2, POMC,
PABPN1, CCL7, TJP1, MIF, NPC1L1, MSH3, GSTA3, RFTN1, PHLDA2, LGALS3, SMC3, CIDEB, LZTFL1, MAP2K1, DGAT1, SLC2A1, WDR26, GMDS, MAFF, ETS2, RGS2, TRIM28, SSX2IP, KIF3A, DRAM1,
CA2, TOP2A, SULT1A1, ZEB1, GPR20, UGT3A1, ZWINT, NES, GNAT1, ANXA2, BBC3, LCAT, GLS, LBP, CYP4A11, NFKBIZ, CYBA, ID3, ADM, RAC1, MPZ, KIF23, PIR, KDELR2, PRDX3,
KITLG, DPP3, NME7, AARS1, LRBA, FGF2, LTA, DBI, MAD2L1, TRIM63, MGAT2, HEXA, TFRC, TGM2, FABP1, ACOT4, MAP3K12, PPP1R2, RGN, TJP3, H2BC4, CD74, PRDX1, CTSS, CHAC1,
HMMR, UBC, ID1, SLC25A13, NAB1, CYP3A5, NMT2, CPT2, DNMT1, PDIA4, UGCG, PPARGC1A, DES, KRT8, POLM, PLAC8, ABCB5, TRMT44, GEMIN8, ASS1, ARC, RAD50, SLC47A1, KLF5, ADAMTS1,
MT1X, BRCA1, H1-10, CD9, TUBA1A, CST7, CYP8B1, CD55, TAC1, MAOA, CD151, SLC25A3, ABCG1, SLC20A1, HSPA2, FOSL2, SELE, ETFDH, UBE2N, NUPR1, ACO1, NPVF, GFRA2, TTR, OXCT1,
GRINA, BAAT, PLP2, KCNK1, CYC1, GULOP, ACY1, TCF3, SRSF3, AGTR1, PKLR, HADH, GSTO1, ERBB2, GBP1, NFE2L1, DPYSL4, SLC13A2, TRPV6, VGF, CAMK2A, ABHD2, VDAC1, ECH1, PDCD4,
LTF, DRAP1, PRELID3B, SS18L2, MAPT, SP1, CCL3, TCF7L2, IMPA2, ATAD2, RIOK3, CCS, JAK1, ALDH3A1, CCNA2, ATP1B1, GSTA2, IL16, SERPINB9, AK3, ATM, ASL, FCGR2A, PCTP, GZMA,
BMP1, BIN1, NAALAD2, TF, PMAIP1, ADCK2, GLB1L, HSPB6, DHRS2, PECR, E2F3, DHCR24, KIF20A, IGF1R, CRIP1, STK39, GPT2, LY96, RPL23, POLG, UGT2B7, TSPO, CCNG2, GLIPR1, NFIC,
CYP27A1, THRSP, GHR, HSF1, CDC25B, ACVR1B, SLC5A3, HAO2, CLCN3, PLA1A, CSNK2A2, GM2A, RGS1, B3GALNT2, GPR137C, IGFBP2, DIABLO, MAGEA6, EPAS1, CYP7A1, EHHADH, ACTN1, RFC5, DDB2, DLAT,
DBN1, KAT2B, BCAR3

Link: http://ctdbase.org/detail.go?type=disease&acc=MESH:D053099
